Compound: nintedanib
Species: Homo sapiens
Database: DrugCentral

Targets (220):
- AAK1: pKd 7.2; kinase
- ABCB1: pEC50 6.56; transporter
- ABL1: pKd 8; kinase
- ABL2: pKd 5.7; kinase
- ACVR1: pKd 6.22; kinase
- ACVR1B: pKd 5.31; kinase
- ACVRL1: pKd 5.38; kinase
- ALK: pKd 7.51; kinase
- AURKB: pKd 6.38; kinase
- AURKC: pKd 6.72; kinase
- AXL: pKd 7.92; kinase
- BLK: pKd 6.42; kinase
- BMP2K: pKd 8.66; kinase
- BMPR2: pKd 7.25; kinase
- BTK: pKd 6.51; kinase
- CAMK1 (calcium/calmodulin dependent protein kinase I): pKd 5.23; kinase
- CAMK1D: pKd 5.66; kinase
- CAMK1G: pKd 6.59; kinase
- CAMK2A: pKd 5.44; kinase
- CAMK4: pKd 5.43; kinase
- CAMKK1: pKd 6.2; kinase
- CAMKK2 (calcium/calmodulin dependent protein kinase kinase 2): pKd 6.04; kinase
- CDK14: pKd 6.33; kinase
- CDK16: pKd 7.68; kinase
- CDK17: pKd 7.03; kinase
- CDK18: pKd 6.29; kinase
- CDK2: pKd 5.85; kinase
- CDK4: pKd 6.8; kinase
- CDK7: pKd 6.52; kinase
- CDKL2: pKd 5.89; kinase
- CHEK1: pKd 6.54; kinase
- CHUK: pKd 5.35; kinase
- CILK1 (ciliogenesis associated kinase 1): pKd 5.77; kinase
- CLK1: pKd 8.06; kinase
- CLK2 (CDC like kinase 2): pKd 6.12; kinase
- CLK4: pKd 7.74; kinase
- CSF1R (colony stimulating factor 1 receptor): pKd 7.32; kinase
- CSNK1D: pKd 5.89; kinase
- CSNK1E: pKd 6.64; kinase
- CSNK2A1: pKd 5.12; kinase
- CSNK2A2: pKd 6.05; kinase
- DAPK2: pKd 5.49; kinase
- DAPK3: pKd 5.68; kinase
- DCLK1: pKd 6.27; kinase
- DCLK3: pKd 6.11; kinase
- DDR1: pKd 7.92; kinase
- DDR2: pKd 7.38; kinase
- DYRK1B: pKd 5.8; kinase
- EIF2AK4: pKd 5.7; kinase
- EPHA1: pKd 5.92; kinase
- EPHA2: pKd 5.54; kinase
- EPHA3: pKd 5.07; kinase
- EPHA6 (EPH receptor A6): pKd 6.03; kinase
- EPHB1 (EPH receptor B1): pKd 6.26; kinase
- EPHB4: pKd 5.96; kinase
- EPHB6: pKd 6.85; kinase
- ERN1: pKd 5.7; kinase
- FER (FER tyrosine kinase): pKd 7.14; kinase
- FES: pKd 5.92; kinase
- FGFR1: inhibitor; mechanism of action; pIC50 7.42; kinase
- FGFR2: inhibitor; mechanism of action; pKd 6.46; kinase
- FGFR3: inhibitor; mechanism of action; pKd 7.03; kinase
- FGFR4 (fibroblast growth factor receptor 4): inhibitor; mechanism of action; pKd 5.74; kinase
- FGR: pKd 6.52; kinase
- FLT1: inhibitor; mechanism of action; pIC50 6.983; kinase
- FLT3: pKd 9.38; kinase
- FLT4: inhibitor; mechanism of action; pIC50 8.301; kinase
- FRK: pKd 5.57; kinase
- FYN: pKd 6.2; kinase
- GRK1: pKd 6; kinase
- GRK4: pKd 7.77; kinase
- GRK7: pKd 5.92; kinase
- GSK3A: pKd 6.37; kinase
- GSK3B: pKd 7.08; kinase
- HCK: pKd 5.28; kinase
- HIPK1: pKd 5.89; kinase
- HIPK2 (homeodomain interacting protein kinase 2): pKd 6.1; kinase
- HIPK3 (homeodomain interacting protein kinase 3): pKd 6.07; kinase
- HIPK4: pKd 5.92; kinase
- IGF1R: pKd 7.21; kinase
- IKBKE: pKd 6.77; kinase
- INSR: agonist; pKd 7.62; kinase
- INSRR: pKd 7.68; kinase
- IRAK1: pKd 6.92; kinase
- IRAK3: pKd 5.28; kinase
- IRAK4: pKd 6.09; kinase
- ITK: pKd 6.68; kinase
- JAK1: pKd 8.32; kinase
- JAK2: pKd 7.85; kinase
- JAK3: pKd 8.09; kinase
- KCNH2: pIC50 8.59; ion channel
- KDR: inhibitor; mechanism of action; pIC50 8.301; kinase
- KIT: pKd 8.57; kinase
- LATS1 (large tumor suppressor kinase 1): pKd 6.38; kinase
- LATS2: pKd 6.42; kinase
- LCK: pKd 8.21; kinase
- LRRK2: pKd 7.43; kinase
- LTK: pKd 6.82; kinase
- LYN: pKd 6.03; kinase
- MAP2K1: pKd 8; kinase
- MAP2K2 (mitogen-activated protein kinase kinase 2): pKd 7.38; kinase
- MAP2K3: pKd 5.68; kinase
- MAP2K4: pKd 5.43; kinase
- MAP2K5: pKd 8.74; kinase
- MAP3K10 (mitogen-activated protein kinase kinase kinase 10): pKd 5.64; kinase
- MAP3K11: pKd 6.15; kinase
- MAP3K12: pKd 6.85; kinase
- MAP3K13: pKd 6.85; kinase
- MAP3K15: pKd 5.85; kinase
- MAP3K19: pKd 8.28; kinase
- MAP3K2: pKd 8.03; kinase
- MAP3K3: pKd 7.47; kinase
- MAP3K7: pKd 8.39; kinase
- MAP3K9: pKd 6.66; kinase
- MAP4K1: pKd 7.46; kinase
- MAP4K2: pKd 6.54; kinase
- MAP4K3: pKd 6.54; kinase
- MAP4K4 (mitogen-activated protein kinase kinase kinase kinase 4): pKd 6.82; kinase
- MAP4K5 (mitogen-activated protein kinase kinase kinase kinase 5): pKd 6.41; kinase
- MAPK10: pKd 6.57; kinase
- MAPK7: pKd 5.6; kinase
- MAPK8: pKd 6.2; kinase
- MARK1: pKd 5.85; kinase
- MARK2: pKd 5.85; kinase
- MARK3 (microtubule affinity regulating kinase 3): pKd 6.11; kinase
- MARK4 (microtubule affinity regulating kinase 4): pKd 5.7; kinase
- MAST1: pKd 5.34; kinase
- MELK: pKd 8.31; kinase
- MERTK (MER proto-oncogene, tyrosine kinase): pKd 8.07; kinase
- MET: pKd 6.7; kinase
- MINK1: pKd 7.09; kinase
- MUSK: pKd 6.23; kinase
- MYLK: pKd 6.54; kinase
- MYLK2: pKd 5.4; kinase
- MYLK3: pKd 6.96; kinase
- MYLK4: pKd 6.36; kinase
- MYO3B: pKd 5.57; kinase
- NTRK1 (neurotrophic receptor tyrosine kinase 1): pKd 8.35; kinase
- NTRK2: pKd 7.72; kinase
- NTRK3: pKd 7.49; kinase
- NUAK1: pKd 6.8; kinase
- NUAK2: pKd 7.68; kinase
- OXSR1: pKd 5.89; kinase
- PAK2: pKd 5.48; kinase
- PAK3: pKd 6.68; kinase
- PAK4: pKd 5.52; kinase
- PAK5 (p21 (RAC1) activated kinase 5): pKd 5.89; kinase
- PDGFRA: inhibitor; mechanism of action; pIC50 7.745; kinase
- PDGFRB: inhibitor; mechanism of action; pKd 7.82; kinase
- PDPK1: pKd 5.55; kinase
- PHKG1: pKd 6.85; kinase
- PHKG2: pKd 6.59; kinase
- PIP4K2B: pKd 7.77; kinase
- PIP5K1A: pKd 7.31; kinase
- PKN1: pKd 6.13; kinase
- PKN2: pKd 5.85; kinase
- PLK4: pKd 7.28; kinase
- PRKAA1: pKd 7.06; kinase
- PRKAA2: pKd 7.08; kinase
- PRKCQ: pKd 5.26; kinase
- PRKD1: pKd 6; kinase
- PRKD2: pKd 6.14; kinase
- PRKD3: pKd 6.19; kinase
- PRKG1: pKd 7.85; kinase
- PRP4K: pKd 8.08; kinase
- PTK2 (protein tyrosine kinase 2): pKd 6.68; kinase
- PTK2B (protein tyrosine kinase 2 beta): pKd 7.09; kinase
- RET: pKd 8.02; kinase
- RIOK1: pKd 7.64; kinase
- RIOK3: pKd 7.44; kinase
- RIPK1 (receptor interacting serine/threonine kinase 1): pKd 6.62; kinase
- RIPK4: pKd 6.36; kinase
- ROS1: pKd 5.43; kinase
- RPS6KA1: pKd 6.74; kinase
- RPS6KA2: pKd 7.24; kinase
- RPS6KA3: pKd 7.19; kinase
- RPS6KA4 (ribosomal protein S6 kinase A4): pKd 6.21; kinase
- RPS6KA5: pKd 6.7; kinase
- RPS6KA6: pKd 6.64; kinase
- RPS6KB1: pKd 6.72; kinase
- SBK1: pKd 6.96; kinase
- SBK3: pKd 5.7; kinase
- SGK3: pKd 6; kinase
- SIK1: pKd 6.17; kinase
- SIK2: pKd 6.55; kinase
- SLK: pKd 7.29; kinase
- SRC (SRC proto-oncogene, non-receptor tyrosine kinase): pKd 6.24; kinase
- SRPK1: pKd 7.43; kinase
- SRPK2: pKd 7.44; kinase
- SRPK3: pKd 7.92; kinase
- STK10: pKd 7.06; kinase
- STK11: pKd 7.74; kinase
- STK16: pKd 7.74; kinase
- STK17A: pKd 6.96; kinase
- STK17B: pKd 6.17; kinase
- STK24: pKd 6.96; kinase
- STK26 (serine/threonine kinase 26): pKd 7.31; kinase
- STK3: pKd 7.42; kinase
- STK33: pKd 5.96; kinase
- STK35: pKd 6.09; kinase
- STK39: pKd 6.28; kinase
- STK4: pKd 8.05; kinase
- TBK1: pKd 6.82; kinase
- TEK: pKd 5.85; kinase
- TGFBR1: pKd 5.38; kinase
- TIE1: pKd 5.66; kinase
- TNIK: pKd 7.28; kinase
- TNK1: pKd 6.68; kinase
- TNK2 (tyrosine kinase non receptor 2): pKd 5.8; kinase
- TSSK1B: pKd 5.21; kinase
- TTK (TTK protein kinase): pKd 7.66; kinase
- TXK: pKd 6.07; kinase
- TYK2: pKd 7.43; kinase
- TYRO3: pKd 5.31; kinase
- ULK1 (unc-51 like autophagy activating kinase 1): pKd 6.47; kinase
- ULK2 (unc-51 like autophagy activating kinase 2): pKd 6.42; kinase
- ULK3: pKd 7.22; kinase
- WEE1: pKd 5.54; kinase
- YES1: pKd 7.1; kinase
- ZAP70: pKd 5.46; kinase
